# congenital diarrhea

Organism: Danio rerio
Source: Alliance of Genome Resources disease annotations
Evidence codes: IEA electronic annotation; TAS traceable author statement

A diarrhea that is characterized by frequent loose or liquid bowel movements where the disease is present from birth.

Associated genes (10):
- acsl5 (acyl-CoA synthetase long chain family member 5): implicated via orthology, IEA based on ACSL5 (Hsa)
- grwd1 (glutamate rich WD repeat containing 1): implicated, TAS PMID:40174224 | implicated via orthology, IEA based on GRWD1 (Hsa)
- mon1a (MON1 secretory trafficking family member A): implicated, TAS (zf4265) PMID:40174224
- myo1b (myosin IB): implicated via orthology, IEA based on MYO1A (Hsa)
- plvapa (plasmalemma vesicle associated protein a): implicated via orthology, IEA based on PLVAP (Hsa)
- plvapb (plasmalemma vesicle associated protein b): implicated via orthology, IEA based on PLVAP (Hsa)
- stx3a (syntaxin 3a): implicated via orthology, IEA based on STX3 (Hsa)
- stx3b (syntaxin 3b): implicated via orthology, IEA based on STX3 (Hsa)
- wnt2ba (wingless-type MMTV integration site family, member 2Ba): implicated via orthology, IEA based on WNT2B (Hsa)
- wnt2bb (wingless-type MMTV integration site family, member 2Bb): implicated via orthology, IEA based on WNT2B (Hsa)

Further genes annotated to more specific terms (15):
myo5ab, dgat1b, slc26a3.2, spint2, gucy2cb, neurog3, gucy2ca, cdc42, myo5b, myo5aa, slc26a3.1, slc9a3.2, dgat1a, epcam, slc9a3.1

Identifier: DOID:0060774
Parent terms: is a physical disorder; is a diarrhea
Child terms with annotated genes: congenital secretory chloride diarrhea 1 (2); microvillus inclusion disease (4); congenital diarrhea 5 with tufting enteropathy (1); congenital secretory sodium diarrhea 8 (2); congenital diarrhea 7 with exudative enteropathy (2); congenital malabsorptive diarrhea 4 (1); congenital diarrhea 6 (2); congenital secretory sodium diarrhea 3 (1)
